Organism: Mus musculus
Source: CellMarker 2.0
Tissue: Myocardium
Condition: normal

Marker genes (6):
- Cnn1 (calponin 1): experiment (PMID 35325071)
- Col1a4: experiment (PMID 35325071)
- Col1a1 (collagen, type I, alpha 1): experiment (PMID 35325071)
- Col15a1 (collagen, type XV, alpha 1): experiment (PMID 35325071)
- Tagln (transgelin): experiment (PMID 35325071)
- Act2a: experiment (PMID 35325071)

Cell type: Mesenchymal progenitor cell, Myocardium
Cell Ontology: CL:0000134
Papers: Endothelial OCT4 is atheroprotective by preventing metabolic and phenotypic dysfunction. Cardiovascular research 2022 (PMID 35325071)
